# Increased circulating ACTH level

Organism: Homo sapiens
Source: DisGeNET, all sources
Class: Finding

Score 0.1 to 0.3 (12):
- ATRX (ATRX chromatin remodeler)
- CYP11A1 (cytochrome P450 family 11 subfamily A member 1)
- CYP11B1 (cytochrome P450 family 11 subfamily B member 1)
- CYP17A1 (cytochrome P450 family 17 subfamily A member 1)
- DAXX (death domain associated protein)
- NR3C1 (nuclear receptor subfamily 3 group C member 1)
- HSD3B2 (hydroxy-delta-5-steroid dehydrogenase, 3 beta- and steroid delta-isomerase 2)
- MC2R (melanocortin 2 receptor)
- POR (cytochrome p450 oxidoreductase)
- AIP (AHR interacting HSP90 co-chaperone)
- USP8 (ubiquitin specific peptidase 8)
- MRAP (melanocortin 2 receptor accessory protein)

UMLS: C4021740
